GO term: negative regulation of interleukin-12 production
Organism: Homo sapiens
Source: Gene Ontology annotations
Aspect: biological process
Evidence codes: IBA biological aspect of ancestor; IDA direct assay; IEA electronic annotation; IMP mutant phenotype; ISS sequence or structural similarity; TAS traceable author statement
Any process that stops, prevents, or reduces the frequency, rate, or extent of interleukin-12 production.
Identifier: GO:0032695
Synonyms: down regulation of interleukin-12 production; down-regulation of interleukin-12 production; downregulation of interleukin-12 production; negative regulation of IL-12 production
Parent terms: is a negative regulation of cytokine production; is a regulation of interleukin-12 production
Regulates: negatively regulates interleukin-12 production

Genes annotated directly (15):
- ARRB2 (arrestin beta 2): involved in, IEA
- C1QBP (complement C1q binding protein): involved in, IDA PMID:16177118; IDA PMID:17881511
- CCR7 (C-C motif chemokine receptor 7): acts upstream of, ISS
- CMKLR1 (chemerin chemokine-like receptor 1): involved in, ISS; IEA
- IL10 (interleukin 10): involved in, TAS PMID:19262501
- IRAK3 (interleukin 1 receptor associated kinase 3): involved in, IMP PMID:18156187; IEA; ISS PMID:12150927
- JAK3 (Janus kinase 3): involved in, ISS
- LILRA5 (leukocyte immunoglobulin like receptor A5): involved in, IDA (occurs in peripheral blood mononuclear cell) PMID:19009525
- LILRB1 (leukocyte immunoglobulin like receptor B1): involved in, IDA (occurs in dendritic cell) PMID:18094328
- MEFV (MEFV innate immunity regulator, pyrin): involved in, IMP PMID:20041150
- MIR21 (microRNA 21): acts upstream of, IDA (has input VEGFA) PMID:30106099 | involved in, IDA (occurs in hepatocyte; occurs in hepatocyte; part of cellular response to virus) PMID:27571873; IDA (causally upstream of negative regulation of interleukin-12 production; has input IL12A) PMID:30106099
- PIBF1 (progesterone immunomodulatory binding factor 1): involved in, IDA PMID:14634107
- SLAMF1 (signaling lymphocytic activation molecule family member 1): involved in, IDA PMID:16317102
- THBS1 (thrombospondin 1): involved in, IDA (occurs in dendritic cell) PMID:14568985; IDA PMID:16882710
- TIGIT (T cell immunoreceptor with Ig and ITIM domains): involved in, IMP PMID:19011627; IBA
